# PMC9051057-41419 2022 4850 MOESM4 ESM.docx-0-CUX1 CUX1

Organism: Homo sapiens
Source: Enrichr library Rummagene transcription factors
Set type: gene sets mined from supplementary tables of open-access papers
Resource: https://rummagene.com/

Genes (28):
FANCE FANCG EZH2 DKC1 FANCB FANCI FANCC ETV6 FANCF DDX41 DDX11 FANCD2 FANCM DIDO1 DHX36 DCLRE1B FANCA FLT3 EZH1 GATA2 GATA1 DDX11L8 FBXW7 G6PC3 DNMT3A
FANCL ELANE DDX12P

Study: PMC9051057
